Organism: Gallus gallus
Source: Gene Ontology annotations
Aspect: biological process
Further genes annotated only to more specific terms: 1683
Evidence codes: IDA direct assay; IEA electronic annotation; IMP mutant phenotype

Genes annotated directly (3):
- IGF1 (insulin like growth factor 1): involved in, IDA (occurs in ear vesicle) PMID:9714146
- VIP (vasoactive intestinal peptide): involved in, IMP PMID:8536940
- INS (insulin): involved in, IDA (occurs in ear vesicle) PMID:9714146

Genes annotated directly: involved in, IEA (57):
A0A8V0XY91, A0A8V0YHD2, ABCC6, ANKH, ATF2, BAP1, BLOC1S5, BLOC1S6, BMP2, BMP4, CELF3, CERS2, CHD2, CHRD, CUL3, CUL4B, DALRD3, DDX17, DIS3L, ECE1, EDNRB, ENPP1, EOMES, EXOSC3, FBN1,
FOXP2, GATA3, GATA6, GRHL3, GTF2B, HDAC3, IKBKE, IWS1, NFIB, NFKB1, NFKBIZ, NOG, NOTCH1, NPC1, PRDM1, PRICKLE1, PVALB, RARS2, RBM14, RHBDF2, RXRA, SLC1A1, SLC3A1, SOX9, STAT6,
SYNGAP1, TAF10, TBR1, VPS54, WNK4, ZIC1, ZIC3

GO term: gene expression
The process in which a gene's sequence is converted into a mature gene product (protein or RNA). This includes the production of an RNA transcript and its processing, as well as translation and maturation for protein-coding genes.
Identifier: GO:0010467
Parent terms: is a macromolecule biosynthetic process
Child terms with annotated genes: RNA-templated transcription (3); cytokine production (13); production of molecular mediator of immune response (22); DNA-templated transcription (427); RNA processing (638); mRNA export from nucleus (39); protein maturation (353); mitochondrial gene expression (77); protein biosynthetic process (293)
